# ALK-positive anaplastic large cell lymphoma ORPHA:300895

Organism: Homo sapiens
Source: Enrichr library Orphanet Augmented 2021
Set type: genes associated with a disease
Resource: http://www.orphadata.org/

Genes (101):
- ACTL6B (actin like 6B)
- ADCY2 (adenylate cyclase 2)
- ADCY8 (adenylate cyclase 8)
- ADCYAP1R1 (ADCYAP receptor type I)
- ADGRA1 (adhesion G protein-coupled receptor A1)
- ADGRB3 (adhesion G protein-coupled receptor B3)
- AKAP6 (A-kinase anchoring protein 6)
- ALK (ALK receptor tyrosine kinase)
- AMER2 (APC membrane recruitment protein 2)
- ANK2 (ankyrin 2)
- AP3B2 (adaptor related protein complex 3 subunit beta 2)
- APC (APC regulator of Wnt signaling pathway)
- ASTN1 (astrotactin 1)
- BAALC (BAALC binder of MAP3K1 and KLF4)
- CADM3 (cell adhesion molecule 3)
- CADPS (calcium dependent secretion activator)
- CELF3 (CUGBP Elav-like family member 3)
- CHRNB2 (cholinergic receptor nicotinic beta 2 subunit)
- CLVS2 (clavesin 2)
- CNTN2 (contactin 2)
- CNTN6 (contactin 6)
- CNTNAP5 (contactin associated protein family member 5)
- CSMD2 (CUB and Sushi multiple domains 2)
- CSRNP3 (cysteine and serine rich nuclear protein 3)
- CTNNA2 (catenin alpha 2)
- DCC (DCC netrin 1 receptor)
- DCLK1 (doublecortin like kinase 1)
- DCX (doublecortin)
- DGKI (diacylglycerol kinase iota)
- DNM3 (dynamin 3)
- ELAVL3 (ELAV like RNA binding protein 3)
- ELAVL4 (ELAV like RNA binding protein 4)
- FABP7 (fatty acid binding protein 7)
- FAIM2 (Fas apoptotic inhibitory molecule 2)
- FAM135B (family with sequence similarity 135 member B)
- FAM181B (family with sequence similarity 181 member B)
- FAT3 (FAT atypical cadherin 3)
- FGF14 (fibroblast growth factor 14)
- GAP43 (growth associated protein 43)
- GDAP1L1 (ganglioside induced differentiation associated protein 1 like 1)
- GRIA1 (glutamate ionotropic receptor AMPA type subunit 1)
- GRIA2 (glutamate ionotropic receptor AMPA type subunit 2)
- GRIA4 (glutamate ionotropic receptor AMPA type subunit 4)
- GRIN2A (glutamate ionotropic receptor NMDA type subunit 2A)
- GRIN2B (glutamate ionotropic receptor NMDA type subunit 2B)
- KCNA2 (potassium voltage-gated channel subfamily A member 2)
- KCNH1 (potassium voltage-gated channel subfamily H member 1)
- KCNIP1 (potassium voltage-gated channel interacting protein 1)
- KCNJ9 (potassium inwardly rectifying channel subfamily J member 9)
- KIF1B (kinesin family member 1B)
- LRRC55 (leucine rich repeat containing 55)
- LRRTM2 (leucine rich repeat transmembrane neuronal 2)
- LSAMP (limbic system associated membrane protein)
- MAGI2 (membrane associated guanylate kinase, WW and PDZ domain containing 2)
- MAP2 (microtubule associated protein 2)
- NCAM1 (neural cell adhesion molecule 1)
- NCAN (neurocan)
- NELL1 (neural EGFL like 1)
- NPAS3 (neuronal PAS domain protein 3)
- NRXN1 (neurexin 1)
- NSG2 (neuronal vesicle trafficking associated 2)
- NTRK3 (neurotrophic receptor tyrosine kinase 3)
- NXPH1 (neurexophilin 1)
- PAK3 (p21 (RAC1) activated kinase 3)
- PCDH15 (protocadherin related 15)
- PLPPR5 (phospholipid phosphatase related 5)
- PPP2R2B (protein phosphatase 2 regulatory subunit Bbeta)
- PTPN5 (protein tyrosine phosphatase non-receptor type 5)
- PTPRZ1 (protein tyrosine phosphatase receptor type Z1)
- RFX4 (regulatory factor X4)
- RGS8 (regulator of G protein signaling 8)
- RIMBP2 (RIMS binding protein 2)
- ROBO2 (roundabout guidance receptor 2)
- RUFY3 (RUN and FYVE domain containing 3)
- SCD5 (stearoyl-CoA desaturase 5)
- SCG3 (secretogranin III)
- SCN1A (sodium voltage-gated channel alpha subunit 1)
- SCN2A (sodium voltage-gated channel alpha subunit 2)
- SCN3A (sodium voltage-gated channel alpha subunit 3)
- SCN3B (sodium voltage-gated channel beta subunit 3)
- SEZ6 (seizure related 6 homolog)
- SEZ6L (seizure related 6 homolog like)
- SLC4A8 (solute carrier family 4 member 8)
- SORCS1 (sortilin related VPS10 domain containing receptor 1)
- SRGAP3 (SLIT-ROBO Rho GTPase activating protein 3)
- SRRM4 (serine/arginine repetitive matrix 4)
- ST8SIA3 (ST8 alpha-N-acetyl-neuraminide alpha-2,8-sialyltransferase 3)
- STMN2 (stathmin 2)
- STMN4 (stathmin 4)
- SYNPR (synaptoporin)
- SYT11 (synaptotagmin 11)
- TAGLN3 (transgelin 3)
- TENM4 (teneurin transmembrane protein 4)
- TMEM151B (transmembrane protein 151B)
- TMEM196 (transmembrane protein 196)
- TNR (tenascin R)
- TRPM3 (transient receptor potential cation channel subfamily M member 3)
- UNC79 (unc-79 subunit of NALCN channel complex)
- UNC80 (unc-80 subunit of NALCN channel complex)
- VSTM2A (V-set and transmembrane domain containing 2A)
- VWC2L (von Willebrand factor C domain containing 2 like)
